AGTPBP1 (Homo sapiens): relations recorded in curated interaction databases

AGTPBP1 interacts with ATG16L1 (BioGRID) [PMID 37689310]; BRD3 (BioGRID) [PMID 31753913]; CAPZB (BioGRID) [PMID 35271311]; CBY1 (IntAct/BioGRID/HPRD) [PMID 16713569]; CEP128 (IntAct/BioGRID) [PMID 26638075]; CYCS (IntAct/BioGRID/HPRD) [PMID 16713569]; DISC1 (IntAct/BioGRID) [PMID 17043677, 31413325]; DNAJB5 (BioGRID) [PMID 33957083]; EGFR (BioGRID) [PMID 28065597]; ENO1 (IntAct/BioGRID/HPRD) [PMID 16713569]; EPB41L3 (BioGRID) [PMID 33961781]; FBXL13 (BioGRID) [PMID 29348145]; FGF12 (BioGRID) [PMID 33961781]; FOS (IntAct) [PMID 20195357]; FOXK1 (IntAct/BioGRID) [PMID 25609649]; FTL (BioGRID) [PMID 33961781]; HDLBP (BioGRID) [PMID 36244648]; HECTD1 (BioGRID) [PMID 29511261]; HNF4A (BIND) [PMID 14988562]; IMPDH2 (BioGRID) [PMID 34079125]; LRPAP1 (IntAct/BioGRID) [PMID 30021884]; MAPT (IntAct) [PMID 35063084]; NEK4 (IntAct/BioGRID) [PMID 25798074]; NYNRIN (IntAct/BioGRID) [PMID 16713569]; OBSL1 (BioGRID) [PMID 31343991].
AGTPBP1 interacts with PHLPP1 (IntAct/BioGRID) [PMID 27880917]; PIPSL (BioGRID) [PMID 33961781]; PLK1 (BioGRID) [PMID 25659891]; PNKP (BioGRID) [PMID 15385968]; POLR1E (BioGRID) [PMID 34079125]; POLR1G (BioGRID) [PMID 34079125]; PPFIA1 (IntAct/BioGRID/HPRD) [PMID 16713569]; PPFIA4 (IntAct/BioGRID/HPRD) [PMID 16713569]; PTGES3 (BioGRID) [PMID 33961781]; PYGM (IntAct/BioGRID) [PMID 23414517]; RAF1 (BioGRID) [PMID 36244648]; RASA2 (BioGRID) [PMID 33961781]; RICTOR (BioGRID) [PMID 35973513]; RNPS1 (BioGRID) [PMID 33961781]; RSPH1 (IntAct) [PMID 35914814]; RUNX1 (IntAct) [PMID 35914814]; STAU1 (BioGRID) [PMID 36232890]; TBC1D8 (HPRD) [PMID 16713569]; TIPARP (BioGRID) [PMID 35439318]; TMOD1 (IntAct/BioGRID) [PMID 26186194, 28514442]; TNIK (IntAct/BioGRID) [PMID 17043677, 31413325]; TP53 (BioGRID) [PMID 32807901]; TRIM67 (BioGRID) [PMID 36215168]; TTLL4 (IntAct/BioGRID) [PMID 28514442, 33961781]; UBC (BioGRID) [PMID 28190767].
AGTPBP1 interacts with VPS26C (IntAct) [PMID 35914814]; XPO1 (BioGRID) [PMID 26673895]; ZC2HC1B (BioGRID) [PMID 33961781]; ZCCHC10 (BioGRID) [PMID 33961781]; ZRANB1 (BioGRID) [PMID 35944360]; ZUP1 (BioGRID) [PMID 29576527].